microRNA set: UGUAUUC
Species: Homo sapiens
Database: miEAA, miRBase Seed family mature

microRNAs (1):
hsa-miR-10395-3p
